Organism: Mus musculus
Source: UniBind robust binding sites (part 3 of 5)
Method: ChIP-seq peaks with a well-placed motif match, within 1000 bases of a transcription start site; from most of the collection's experiments

Genes with a site, most supported first, continued:
Gm49907, Dscam, C2cd2, Tmem242, Tulp4, Dynlt1c, Prr18, ENSMUSG00000116860, T, Pde10a, Prkn, Pacrg, Gm37402, Wtap, Dll1, Psmb1, Tbp, Lnpep, Paqr4, Prss33, Amdhd2, Rnps1, D330041H03Rik, Bricd5, Nherf2,
Rps2, Snora64, Snora78, ENSMUSG00000090101, Mrps34, Eme2, Jpt2, Tmem204, Tsr3, Gnptg, ENSMUSG00000117437, ENSMUSG00000117577, Haghl, Metrn, Rhbdl1, Mcrip2, Mettl26, Wfikkn1, Nme4, Fam234a, Luc7l, Neurl1b, Atp6v0e, Crebrf, Ggnbp1,
Bak1, Lemd2, Hmga1, Gm49774, Nudt3, Rps10, Snrpc, Taf11, Anks1, Gm49802, ENSMUSG00000002250, Rpl10a, Gm49889, Srpk1, 1700030A11Rik, Srsf3, Gm16196, Cdkn1a, Gm50108, Sik1, ENSMUSG00000088406, Wiz, Cyp4f17, Zfp799, Zfp870,
Zfp563, Cd320, Mir219a-1, Gm26940, Mir219c, Col11a2, Gm50336, Brd2, Tap2, Gm20496, Atf6b, Hspa1b, Hspa1l, Hspa1a, Vars1, Ddah2, Csnk2b, Gpank1, D17H6S53E, Gm20522, Prrc2a, Gm17705, Ppp1r18, Dhx16, Mrps18b,
Trim39, Trim26, Or2i1, Cenpq, Mmut, Cd2ap, Pla2g7, 1600014C23Rik, F630040K05Rik, ENSMUSG00000117287, Mad2l1bp, Gtpbp2, Slc22a7, Cul7, Ppp2r5d, Cnpy3, Pex39, Nfya, Oard1, Apobec2, Mocs1, Gm5094, Kat2b, Pot1b, Sh3gl1,
Safb2, Safb, Micos13, Ranbp3, Vmac, Ndufa11, Gtf2f1, ENSMUSG00000109739, Khsrp, Gpr108, Mir6420, Tmem232, Ppp4r1, Ralbp1, ENSMUSG00000117335, Twsg1, Ndufv2, Mtcl1, Gm49937, Lama1, Dlgap1, ENSMUSG00000097282, Myl12a, Gm49909, Ndc80,
Mettl4-ps1, Lbh, Memo1, Dpy30, Spast, Slc30a6, Birc6, Ltbp1, Crim1, ENSMUSG00000117648, Cyp1b1, Ttc39d, Map4k3, ENSMUSG00000054957, Thada, Six3, Gm28528, Srbd1, Mcfd2, Calm2, Gm30794, Bambi, Mir1893, Gm28529, Colec12,
Gata6, Ttc39c, Impact, Zfp521, Kctd1, Cdh2, Klhl14, 4930426D05Rik, Rmp24, Ercc3, Reep5, Nme5, Cdc23, Egr1, Etf1, Prob1, Hbegf, Slc35a4, Apbb3, ENSMUSG00000065145, Pcdhac2, Gm23205, Ppp2r2b, Dpysl3, Kcnn2,
Ticam2, Tmed7, Eif1a, Cdo1, 9330117O12Rik, Phax, Aldh7a1, Ndst1, Ppargc1b, Grpel2, 1500015A07Rik, Apcdd1, Gm50128, Napg, Onecut2, Gm50352, Gm50246, ENSMUSG00000117860, Zfp532, Spire1, Ptpn2, Ldlrad4, ENSMUSG00000117891, Gm50259, Mir6356,
Poli, Dcc, Smad4, Gm23301, Gm26202, Smad7, Gm20544, Zbtb7c, Ark2n, ENSMUSG00000056682, Setbp1, Slc66a2, Gm27239, Galr1, Zfp516, Gm52988, Zfp407, Socs6, Ppp6r3, Kmt5b, Unc93b1, Aldh3b3, Gstp1, Cdk2ap2, Pitpnm1,
Ankrd13d, Lrfn4, Actn3, Gm54420, Brms1, Cd248, Klc2, Cfl1, Snx32, Fam89b, Ltbp3, ENSMUSG00000043488, Dpf2, Gm42067, Capn1, Mrpl49, Fau, Cdca5, Zfpl1, Ppp2r5b, Ehd1, Gm14963, Cdc42bpg, Men1, Rps6ka4,
Naa40, Mark2, Rtn3, Lgals12, ENSMUSG00000118280, Gm25855, Gm24453, Gm24452, Gm22744, Gm25894, Gm22680, ENSMUSG00000108414, Nxf1, Zbtb3, Bscl2, Uqcc3, Eef1g, Fads2, Tmem216, Vps37c, Ms4a18, Patl1, Gna14, Rfk, Zfand5,
Abhd17b, ENSMUSG00000098739, Ptar1, Pip5k1bos, Pip5k1b, Rfx3, Cdc37l1, ENSMUSG00000100075, Ak3, Rcl1, Insl6, Rln1, Rpl31-ps20, Gldc, Cstf2t, Ifit2, Mir1950, Pcgf5, Hectd2, Rbp4, Pdlim1, Aldh18a1, Ccnj, Zfp518a, Mir8092,
Dntt, Gm23113, Ubtd1, Marveld1, Gm25216, Hps1, Gm16244, Slc25a28, BC037704, Entpd7, Sec31b, Nolc1, Pitx3, Fbxl15, Wbp1l, Cnnm2, Taf5, Neurl1a, Sfr1, Gm50430, Sorcs1, Xpnpep1, Rbm20, Pdcd4, Adra2a,
Zdhhc6, Vti1a, Vwa2, Emx2, Emx2os, Rab11fip2, ENSMUSG00000091378, Grk5, Suv39h2, Fam107b, Mcm10, Optn, Proser2, Gm38386, Gm37881, Ankrd16, Otud1, Etl4, Pdss1, ENSMUSG00000069136, Yme1l1, Mastl, Hnmt, Cacna1b, Pnpla7,
Mrpl41, Tmem210, Ptgds, Ajm1, ENSMUSG00000087612, Lcn9, Notch1, Med22, Rpl7a, Gm23969, Brd3, Gm25541, Gm13421, Setx, Ntng2, 6530402F18Rik, Slc27a4, Cercam, Odf2, Gle1, Sptan1, Zer1, Crat, Ptpa, Tor1b,
Gm13442, ENSMUSG00000090157, Swi5, Ciz1, Bbln, Gm37169, Cdk9, Mir2861, Mir3960, ENSMUSG00000085987, Mapkap1, Fbxw2, Phf19, Gm13446, Dab2ip, Pdcl, Zbtb6, Gm13584, Nr6a1, Wdr38, ENSMUSG00000085755, Rpl35, Scai, Epc2, Rnd3,
Rif1, Stam2, Fmnl2, Baz2b, ENSMUSG00000086603, Marchf7, Pla2r1, Tank, Gm13616, Stk39, Bbs5, Fastkd1, Ppig, Gorasp2, Gm26558, Lnpk, ENSMUSG00000087205, Osbpl6, Zfp385b, Cwc22, Itga4, Itprid2, Calcrl, Ctnnd1, ENSMUSG00000097187,
Or4c11c, Agbl2, Kbtbd4, Ndufs3, Rapsn, Acp2, ENSMUSG00000086206, Ddb2, Pacsin3, Ckap5, Harbi1, Atg13, Creb3l1, Tspan18, Ttc17, 2810002D19Rik, Api5, Gm13793, Lrrc4c, Slc1a2, Apip, Pdhx, Gm13996, Caprin1, A930018P22Rik,
ENSMUSG00000087473, Pax6os1, Elp4, Immp1l, Mpped2, Ano3, Nop10, Katnbl1, Fmn1, Actc1, Dph6, Gm13972, ENSMUSG00000086462, Fam98b, Gpr176, Inafm2, Chst14, ENSMUSG00000084802, Rmdn3, Rhov, Chac1, AV039307, Ttbk2, Tmem62, ENSMUSG00000105465,
Ppip5k1, Serf2, Mfap1b, Eif3j1, ENSMUSG00000104603, Shf, Fbn1, Dtwd1, Fam227b, Trpm7, Sppl2a, Morrbid, Anapc1, Mertk, Gm25703, Sirpa, Mrps26, 4930473A02Rik, Ddrgk1, Spef1, Cdc25b, Pank2, Smox, Adra1d, 5330413P13Rik,
Rassf2, Tmem230, Mcm8, Trmt6, Kif16b, Kif16bos, Sec23b, Smim26, Gm24221, Cd93, Nxt1, Acss1, E130215H24Rik, Nsfl1c, Psmf1, Srxn1, Trib3, H13, Dusp15, Pdrg1, Tm9sf4, Plagl2, Kif3b, 1700003F12Rik, Actl10,
Rpl5-ps2, Gm14216, Raly, Itch, Trpc4ap, Mmp24os1, Phf20, Epb41l1, Gm37790, Dsn1, Mir7685, Actr5, Ppp1r16b, Top1, Gm11454, Oser1, ENSMUSG00000099632, ENSMUSG00000053353, Dbndd2, Acot8, Zswim3, Elmo2, Ncoa3, Gm11464, Prex1,
Trp53rkb, B4galt5, Rnf114, ENSMUSG00000085914, Gm20431, Peds1, Cebpb, Gm14321, Atp9a, Gm14250, Tshz2, Pfdn4, Gm16796, Mims2, Rae1, Gnasas1, Cdh4, Taf4, 4921531C22Rik, Dido1, Gmeb2, Zgpat, Arfrp1, Slc2a4rg-ps, C230057A21Rik,
Tpd52, Zbtb10, C030034L19Rik, Snx16, Ca3, Ythdf3, Gm43834, ENSMUSG00000048106, ENSMUSG00000097786, Gpr160, Zfp639, Ttc14, Dnajc19, Mir1897, Gm12532, Cetn4, Bbs12, Gm43439, Noct, 4930577N17Rik, Naa15, Rab33b, Gm38160, Spart, 4933417G07Rik,
Rnf13, ENSMUSG00000104586, Selenot, Med12l, Gm43570, P2ry1, Kcnab1, Mir8120, Ptx3, 1110032F04Rik, Gm17641, Trim59, Golim4, Gm37256, Gm37892, Gucy1b1, Fbxw7, Glt28d2, Gm37240, ENSMUSG00000106508, Mab21l2, Mef2d, Mir1905, Ubqln4, Ash1l,
Dap3, Rusc1, Krtcap2, Efna1, Adam15, Gm15417, Pbxip1, Adar, Gm55835, Tpm3, Dennd4b, Gatad2b, ENSMUSG00000105350, Ints3, S100a3, S100a6, ENSMUSG00000104135, Tdrkh, ENSMUSG00000097515, Gm42463, Rfx5, Zfp687, Sema6c, Gabpb2, Gm16740,
Cdc42se1, Mllt11, Prune1, Golph3l, Gm42671, Prpf3, Gm26594, Ciart, Vps45, Sf3b4, ENSMUSG00000097204, Chd1l, Gm43075, Notch2, Zfp697, Gdap2, Wdr3, 4930406D18Rik, Casq2, Gm43241, Tspan2, Tspan2os, Dennd2c, Trim33, Gm43066,
Magi3, Lrig2, ENSMUSG00000105659, Gm29560, Gm24223, Mov10, Inka2, Lrif1, Kcna10, Strip1, ENSMUSG00000078604, Csf1, ENSMUSG00000105944, Gstm1, Sypl2, ENSMUSG00000105961, ENSMUSG00000088185, Tmem167b, Wdr47, Clcc1, Olfm3, Vcam1, Gm43109, Rtca, Gm42457,
Gm42893, Mir137, ENSMUSG00000093000, ENSMUSG00000104178, Rwdd3, Alg14, Gm42928, Gm42929, F3, Gm43823, Gm43157, ENSMUSG00000057359, ENSMUSG00000105057, Fnbp1l, Gm43009, Gm42973, Ap1ar, Gm43653, Sec24b, Cyp2u1, ENSMUSG00000097761, Gm42872, Ppa2, Gm43254, Ppp3ca,
Eif4e, Mir1956, Tspan5, Gbp7, Gbp3, Gtf2b, Rpf1, Adgrl2, 4930555A03Rik, St6galnac5, Msh4, Negr1, ENSMUSG00000085084, Ankrd13c, Plag1, Chchd7, ENSMUSG00000085558, Plekhf2, Ccne2, Triqk, Tmem64, Wwp1, ENSMUSG00000086017, 1700025O08Rik, Klhl32,
ENSMUSG00000046219, Gm11906, Ufl1, Epha7, Gm11915, Zfp292, Ube2r2, Rpp25l, Dnajb5, Rusc2, Arhgef39, Hint2, Reck, Glipr2, ENSMUSG00000086211, Tomm5, Frmpd1, Ccdc180, Nans, Anks6, Zfp189, Mrpl50, Pgap4, Slc44a1, Elp1,
Abitram, Gm12530, Pakap, Ecpas, Zkscan16, Inip, Pole3, 4933430I17Rik, ENSMUSG00000085223, Akna, Tmem268, Tnc, Gm11228, ENSMUSG00000087540, Gm11266, Ttc39b, Ccdc171, Cntln, Rps6, Gm12600, Gm12631, Mtap, Gm12610, Mysm1, ENSMUSG00000086251,
Cyp2j6, Cyp2j9, ENSMUSG00000048747, Pde4b, Oma1, Dab1, Acot11, Ndc1, Glis1, ENSMUSG00000092723, Gm12899, ENSMUSG00000087195, Lrp8, Lrp8os3, Gm12741, Nrdc, Osbpl9, ENSMUSG00000088014, Gm12749, Rnf11, Agbl4, Bend5, Spata6, Stil, Lrrc41,
Uqcrh, ENSMUSG00000028698, Mast2, Mutyh, Toe1, ENSMUSG00000088902, ENSMUSG00000094405, Rnf220, ENSMUSG00000087807, Hyi, P3h1, AU022252, Ybx1, Gm37817, Ccdc30, Foxo6, Scmh1, Cited4, Exo5, Gm12890, Trit1, 1700021L23Rik, Trappc3, Tmem35b, Zfp362,
Azin2, Rnf19b, 1700086P04Rik, ENSMUSG00000087575, Zbtb8a, Bsdc1, Txlna, Tmem39b, Med18, Smpdl3b, Ppp1r8, Stx12, Gm13033, Wdtc1, Pigv, Cnksr1, Zfp593, Rap1gapos, Mul1, Ubr4, Iffo2, Klhdc7a, Mir2139, Igsf21, Padi2,
Pramel12, ENSMUSG00000028590, Clcn6, Mad2l2, Fbxo44, Fbxo2, Ubiad1, Srm, Tardbp, Kif1b, Slc25a33, Gpr157, Camta1, Klhl21, Nol9, Tas1r1, Ajap1, ENSMUSG00000097871, Gm13133, ENSMUSG00000084987, Plch2, Ski, Prkcz, Nadk, Mmp23,
Ssu72, Tmem240, 1500002C15Rik, Vwa1, Mrpl20, Ccnl2, 9430015G10Rik, AW011738, Cdk6, Krit1, Ankib1, Cdk14, Cfap69, Abcb4, Crot, ENSMUSG00000099209, Gm37153, Pclo, Cd36, Gnat3, Orc5, 6030443J06Rik, Rint1, Nup42, ENSMUSG00000086729,
Slc4a2, Fastk, Smarcd3, Nub1, Kmt2c, Gm43141, Rnf32, Tyms, Cimip2c, Abhd1, Gm9924, Nrbp1, Gm9970, Fndc4, Prr14l, Ywhah, Maea, Fam193a, Tnip2, D5Ertd579e, Gm40318, Evc2, Slc2a9, Zfp518b, Bod1l,
Ncapg, 1600023N17Rik, ENSMUSG00000029089, Kcnip4, Dhx15, 9230114K14Rik, Sod3, 8030423F21Rik, Pcdh7, Pgcka1, Rell1, Pds5a, Limch1, Bend4, ENSMUSG00000097840, ENSMUSG00000106832, Shisa3, ENSMUSG00000106947, Atp8a1, Gm5108, Gabra2, Gm42571, Ociad1, Rasl11b, Cep135,
Ppat, Paics, Spmap2l, Hopx, ENSMUSG00000087541, Igfbp7, Gm43594, Uso1, Art3, Shroom3, Septin11, Gm43173, ENSMUSG00000045238, Gm35394, Lin54, Cops4, ENSMUSG00000106492, ENSMUSG00000095133, Lrrc8b, Cdc7, Fgfrl1, Pgam5, Fbrsl1, Gm42596, A630023P12Rik,
Pitpnb, ENSMUSG00000099219, Gm27680, Gm43758, Gm27004, Myo18b, ENSMUSG00000106191, Mir7230, Sart3, Iscu, Ssh1, Pop5, ENSMUSG00000094377, ENSMUSG00000081282, Pxn, Rab35, 1110006O24Rik, Gm42854, Vsig10, ENSMUSG00000072688, Rfc5, ENSMUSG00000086075, Fbxw8, Gm10390, Rpl6,
Gm26205, Trafd1, Gm42020, Acad12, Sh2b3, ENSMUSG00000104872, Cux2, Gm15842, Vps29, Rad9b, Anapc5, A930024E05Rik, Setd1b, Bcl7a, ENSMUSG00000087336, Mlxip, Gm15747, Gm42651, Denr, Ccdc62, Rilpl2, Ubc, Gm10382, Aacs, Slc15a4,
Gm43474, Glt1d1, Nipsnap2, Nupr2, Tpst1, Tyw1, Gm42897, Clip2, Gm42884, Limk1, Cldn3, Gm43091, Styxl1, Mdh2, Ywhag, Orai2, Prkrip1, Sh2b2, Fis1, Ache, Ufsp1, Lrch4, Sp110-ps2, Cnpy4, Taf6,
Gpc2, Stag3, Gm43720, Fam20c, Prkar1b, Cox19, Gpr146, Chlsn, Psmg3, Gm26938, Iqce, Radil, ENSMUSG00000105714, Spdye4b, Rbak, Zdhhc4, ENSMUSG00000089889, Grid2ip, Fam220a, Smim10l3, Bhlha15, Bri3, Trrap, Smurf1, Arpc1a,
Rnf6, Gm15739, Usp12, ENSMUSG00000104845, Mtif3, Gsx1, Ubl3, Gm15408, Uspl1, Mm2pr, Fry, Pds5b, Stard13, Asb4, Phf14, Thsd7a, Samtor, Gpr85, Lmod2, Pot1a, ENSMUSG00000043340, Gm42547, Lrrc4, Prrt4, Impdh1,
Atp6v1f, Strip2, Mir96, Mir183, Klhdc10, ENSMUSG00000086542, 2210408F21Rik, Akr1b8, Akr1b10, Bpgm, Cyren, Nup205, Luc7l2, Tbxas1, Kdm7a, Gm49041, Ndufb2, Gm16272, Gm26833, Agk, Zfp212, Zfp956, Lrrc61, Tmem176a, Tmem176b,
Malsu1, Gm43980, Fam221a, Pals2, Hoxa1, Hotairm1, ENSMUSG00000098537, ENSMUSG00000098749, ENSMUSG00000085696, Gm29430, Creb5, Fkbp14, Mturn, Gm28402, Znrf2, Gars1, Mindy4, Ppp1r17, Pde1c, Lsm5, Herc6, Pyurf, Lancl2, Herc3, Gprin3,
Mad2l1, Serbp1, Eif2ak3, Chmp3, ENSMUSG00000107406, Tmem150a, Rnf181, Vamp8, Tmsb10, ENSMUSG00000107440, Lrrtm4, Pcgf1, Paip2b, Sfxn5, Cct7, Pradc1, 4930553P18Rik, A430078I02Rik, Mxd1, Aak1, 2610306M01Rik, Antxr1, Gm44414, Prokr1, Rab43,
Cnbp, ENSMUSG00000107798, H1f10, Gm5577, ENSMUSG00000106591, Gata2, Sec61a1, Gm44430, Abtb1, Gm44220, Lrig1, Uba3, Frmd4b, ENSMUSG00000094510, ENSMUSG00000088699, Gm44045, Gxylt2, Ppp4r2, Gm44169, Gm44436, Cntn4, Bhlhe40, Rad18, Thumpd3, Gm43868,
Cpne9, Slc6a1, Atg7, Vgll4, Syn2, ENSMUSG00000097486, Mbd4, Ift122, Washc2, 9530062K07Rik, Zfand4, Gm44103, Ankrd26, Dcp1b, Wnk1, B4galnt3, Cecr2, Bcl2l13, Tuba8, Gm44148, Iqsec3, Aicda, Apobec1, Necap1, Lpcat3,
Gpr162, ENSMUSG00000055818, Ptms, Chd4, Mir7045, Iffo1, Mrpl51, Ncapd2, 4930417O13Rik, ENSMUSG00000101191, Kcna5, Gm42738, Tspan11, H2aj, ENSMUSG00000105415, Pde3a, ENSMUSG00000100707, Recql, Golt1b, Cmas, Gm43910, Kras, Gm15706, Lmntd1, ENSMUSG00000085658,
Gm43909, Bhlhe41, Fgfr1op2, Ints13, Ergic2, 4732416N19Rik, Gm15763, Caprin2, Tfpt, Prpf31, Tsen34, Mboat7, Ttyh1, Gm15494, Ppp1r12c, Tnnt1, Nat14, Zfp580, Zfp446, Napa, Arhgap35, Dact3, 9330104G04Rik, Mypop, Opa3,
Relb, Apoe, Gm44659, Gm16184, Pvr, ENSMUSG00000090075, Zfp114, Dmrtc2, Lypd4, Dedd2, ENSMUSG00000108523, Erf, Bckdha, Exosc5, B9d2, Mia, Gm21983, Map3k10, Plekhg2, Samd4b, Mrps12, Sars2, Zfp790, Gm50483, Arhgap33,
Etv2, Gm29439, Hpn, Gm10640, Wtip, Cebpa, Rhpn2, Dpy19l3, Gm33989, A230077H06Rik, AI987944, Gm17102, Ctu1, ENSMUSG00000108783, Shank1, Emc10, Garin5a, Ptov1, Gm15545, Prmt1, Irf3, Rpl13a, Lin7b, Ntf5, Bcat2,
Fgf21, Dbp, ENSMUSG00000003271, Gm5331, Gm29296, Siglech, Mir344c, Mir344-2, Peg12, Mphosph10, Mcee, Nsmce3, Entrep2, Aldh1a3, Asb7, Lins1, Adamts17, Synm, Gm45102, Gm44645, Chaserr, Gm44834, ENSMUSG00000087896, AU020206, Klhl25,
ENSMUSG00000108788, Mfge8, Abhd2, ENSMUSG00000108387, ENSMUSG00000108616, Mesp1, Furin, Rps17, Ramac, Adamtsl3, ENSMUSG00000109383, Mex3b, 4933430H16Rik, Gm44723, Mesd, Gm49493, Ctxnd1, Zfand6, 2610206C17Rik, Tmem135, Gm44995, Ccdc89, Crebzf, Gm45159, Gm45161,
Dlg2, Gm26862, Capn5, Lrrc32, Thap12, ENSMUSG00000086477, Gm44934, Gm26705, Serpinh1, Rps3, Snord15a, Chrdl2, Fam168a, Fchsd2, Atg16l2, Art5, Pgap2, Nup98, Or52ab7, Smpd1, Dnhd1, Olfml1, Dennd5a, Ipo7, Eif4g2,
Zbed5-ps, Dkk3, Btbd10, Cyp2r1, Insc, 1110004F10Rik, Plekha7, Pik3c2a, ENSMUSG00000108461, Arl6ip1, Gpr139, Gm37518, Slc68a2, Cdr2, Otoa, Dctn5, Palb2, Xpo6, Sgf29, 2510046G10Rik, Coro1a, Tlcd3b, Cdipt, Cdiptos, Spn,
Zfp553, Sephs2, Gm44729, Zfp688, Zfp689, B130055M24Rik, Phkg2, Gm28198, Rnf40, Cfap119, Zfp668, Zfp646, Fus, Mir3103, Rusf1, Rgs10, ENSMUSG00000108713, Plekha1, ENSMUSG00000086108, Htra1, Pstk, Acadsb, Ikzf5, Gm10584, Gm16764,
Uros, Bccip, Adam12, Dock1, ENSMUSG00000109598, C030029H02Rik, 9430038I01Rik, Gm45682, Lrrc27, Stk32c, Gm45328, Cfap46, Fuom, Zfp941, Scgb1c1, C330022C24Rik, Bet1l, Ptdss2, Gm5905, Pidd1, Polr2l, Chid1, ENSMUSG00000089731, Lsp1, Ascl2,
Tssc4, Nap1l4, Tnfrsf23, Osbpl5, Shank2, Gm14376, Fadd, Ccnd1, Zfp358, Gm45117, Gm44761, Abhd13, 9530052E02Rik, Cars2, Ankrd10, Mir7238, Coprs, 6820431F20Rik, 2610005L07Rik, Smim19, Slc20a2, Plat, Ash2l, Hgsnat, ENSMUSG00000110417,
Gtf2e2, ENSMUSG00000049476, Gm45350, Dusp4, Cldn23, Lrp2bp, Ankrd37, Cfap97, Gm8575, Cenpu, Ing2, ENSMUSG00000074357, E030037K01Rik, Aga, Wdr17, BC030500, ENSMUSG00000045746, Sh3rf1, Cpe, Msmo1, Gm39185, Gm22018, 1700125H03Rik, Lzts1, Zfp866,
Ndufa13, Yjefn3, ENSMUSG00000079033, Uba52, Mast3, Myo9b, Haus8, Use1, Pgls, Colgalt1, Large1, Prmt9, Gm45286, Tmem184c, Lsm6, Smad1, Otud4, Inpp4b, Gm45823, Pkn1, Ddx39a, Mri1, Nfix, Farsa, Gcdh,
Trir, Dhps, Zfp791, Zfp423, Tent4b, Adcy7, Gm45496, ENSMUSG00000110304, Crnde, Gapdh-ps16, Gm30132, Amfr, Ogfod1, Psme3ip1, Rspry1, Adgrg1, Bean1, Dync1li2, ENSMUSG00000110630, Phaf1, Thap11, Nrn1l, Mir7074, Slc12a4, Dus2,
Ddx28, Pdf, Dhodh, Vac14, St3gal2, Fa2h, Mon1b, Vat1l, Atmin, 1700030J22Rik, Gcsh, Bco1, Kcng4, Gm15684, 6430548M08Rik, 1700016A09Rik, Gm26537, Mthfsd, ENSMUSG00000097097, Klhdc4, ENSMUSG00000077421, Cyba, Mvd, Trappc2l, Galns,
ENSMUSG00000069862, Def8, Afg3l1, Rhou, Taf5l, Arv1, Ttc13, Fsaf1, Gnpat, Sprtn, Exoc8, Egln1, Sipa1l2, Map10, Coa6, Gm26759, Pard3, Alkbh8, Gria4, Pdgfd, Pgr, Sesn3, Gpr83, Smco4, Slc36a4,
Fbxl12, Plppr2, Epor, Ecsit, Pigyl, Zfp810, Bmper, Gm10701, Gm15606, Zbtb44, ENSMUSG00000111673, Gm31408, ENSMUSG00000110774, Tirap, Rpusd4, Sir2l1, Stt3a, Gm26787, Ei24, Vwa5a, Gm48565, Ubash3b, 4930546K05Rik, Sc5d, ENSMUSG00000087456,
ENSMUSG00000093745, Pou2f3, D630033O11Rik, ENSMUSG00000111283, Gm30373, ENSMUSG00000111415, Dpagt1, Cenatac, Phldb1, Mpzl2, Lncbate3, Pcsk7, Rnf214, Pafah1b2, Bud13, Gm5617, Rbm7, Zbtb16, Htr3a, Ncam1, ENSMUSG00000110916, Sdhd, Timm8b, Hoatz, Rab39a,
Dnaja4, Scaper, Gm7435, Rcn2, Gm47175, Lingo1, Scamp2, Stoml1, Adpgk, Bbs4, Pkm, Gm49759, Myo9a, Senp8, Thsd4, Uaca, ENSMUSG00000111147, B930092H01Rik, ENSMUSG00000074256, Tle3, Kif23, ENSMUSG00000088986, ENSMUSG00000111232, Calml4, 2300009A05Rik,
Gm16759, Rab11a, Ubap1l, Rasl12, Plekho2, Herc1, M5C1000I18Rik, C2cd4b, Vps13c, Rora, Mindy2, Gm10642, Adam10, Myo5a, 4933433G15Rik, Tmod3, Gm37871, ENSMUSG00000105435, Hmgcll1, Gm26903, Sack1b, Ooep, Cdc50a, 4930429F24Rik, Lca5,
Ttk, ENSMUSG00000056031, Tbx18, Gm10634, Mthfsl, Morf4l1, Adamts7, Zic1, Plscr4, Chst2, Atr, 1700065D16Rik, Tfdp2, Rnf7, ENSMUSG00000104167, Gm37637, Mrps22, Pik3cb, Mras, Stag1, ENSMUSG00000057710, Ky, ENSMUSG00000099491, Slco2a1, Cdv3,
Uba5, Acad11, Nudt16, Poc1a, Dusp7, Parp3, Rrp9, Manf, ENSMUSG00000090207, Zmynd10, Ifrd2, Gm16343, ENSMUSG00000102324, Mon1a, Mst1r, Traip, Ip6k1, 4930535L15Rik, Rnf123, Bsn, Gm37230, Gm37247, Rhoa, Tcta, Gpx1,
Gm37401, Usp4, Arih2, Prkar2a, Gm23034, Tmem89, Shisa5, Cdc25a, Dhx30, Cspg5, Nradd, Als2cl, Tmie, Rp31-ps19, Mir128-2, 4930520O04Rik, Cmtm6, Osbpl10, Stt3b, Tgfbr2, ENSMUSG00000097240, Azi2, Myd88, Csrnp1, ENSMUSG00000111639,
Slc25a38, Gm34425, ENSMUSG00000110751, Higd1a, ENSMUSG00000111079, Gm47113, Gm26797, Tcaim, Zfp105, 2010315B03Rik, Ppp2r3d, Slc35a2, Pqbp1, Timm17b, Pcsk1n, Wdr13, Tbc1d25, Rpgr, Usp9x, Ddx3x, Cask, Cdk16, Dock11, Lonrf3, Upf3b,
ENSMUSG00000080942, Mospd1, Slitrk2, Hmgb3, Fate1, Zfp185, Pdzd4, Irak1, Mir718, Mir5132, Rpl10, Tafazzin, Dnase1l1, Gab3, ENSMUSG00000048709, Prkx, Gk, Zfx, Klhl15, Gspt2, Gpr165, Igbp1, Pdzd11, Kif4, Slc16a2,
Magt1, Fndc3c1, Gm44593, Pou3f4, Nap1l3, Cldn34c1, ENSMUSG00000084047, Tceal8, Ripply1, Mid2, Gm15131, Itih6, A230072E10Rik, Ribc1, Smc1a, Kdm5c, Ubqln2, Cdkl5, Rai2, Gm15202, Gm15203, Rbbp7, Ap1s2, Zrsr2, ENSMUSG00000086695,
Mrpl15, Rgs20, Alkal1, ENSMUSG00000102272, Sgk3, Prex2, A830018L16Rik, Ncoa2, Lactb2, Trpa1, Terf1, 4930444P10Rik, Rdh10, Ube2w, Gm38342, Jph1, Tfap2b, Efhc1, Tmem14a, Gm7094, ENSMUSG00000099343, Kcnq5, Mir30a, Smap1, ENSMUSG00000103004,
Gm9884, Ptp4a1, Gm37905, Gm26788, Ptpn18, Cnnm3, Ankrd39, Sema4c, ENSMUSG00000087589, Gm33533, ENSMUSG00000103159, Unc50, Coa5, Mgat4a, Cracdl, Rev1, Gm5099, Gm16151, Lonrf2, Cnot11, Rnf149, Slc67a2, Tpp2, Wdr75, Slc40a1,
Slc39a10, Gm28320, Cavin2, 9330175M20Rik, Gm17767, Osgepl1, Asnsd1, Gm28551, Asdurf, ENSMUSG00000102642, Ankrd44, Sf3b1, Coq10b, ENSMUSG00000103030, ENSMUSG00000100309, Aox1, Cflar, Gm37737, Bmpr2, Fam117b, Ica1l, Raph1, ENSMUSG00000085965, Gm37198, ENSMUSG00000102549,
Gm11587, Gm37205, ENSMUSG00000085842, Eef1b2, Ndufs1, ENSMUSG00000098850, Fastkd2, Mdh1b, Pth2r, Gm37181, Lancl1, Erbb4, Gm16076, Ikzf2, ENSMUSG00000094050, Xrcc5, Rpl37a, D530049I02Rik, Tns1, Arpc2, Catip, Cnot9, Usp37, ENSMUSG00000093155, Bcs1l,
Zfand2b, Asic4, Stk11ip, Epha4, ENSMUSG00000104497, Gm28071, Gm6189, Gm38062, Mff, ENSMUSG00000097564, Agfg1, ENSMUSG00000093782, Gm29518, Sphkap, Gm37959, Dner, Slc16a14, Gm28100, 2810459M11Rik, Armc9, Pde6d, Cops7b, Dis3l2, Efhd1os, Gigyf2,
Ngef, Gm19582, Ugt1a9, Ugt1a6a, Gm29538, Gm29336, ENSMUSG00000099544, ENSMUSG00000098368, Erfe, Gm28382, Ift54, Asb1, Hdac4, ENSMUSG00000100781, Gpr35, Pask, Thap4, Ing5, Gm37642, Gin1, Ppip5k2, Gm29462, Gm37779, Zcchc2, Gm7160,
Phlpp1, Gm20753, ENSMUSG00000054006, Kdsr, Clasp1, Mir6346, ENSMUSG00000101386, Ddx18, ENSMUSG00000101015, Gpr39, Mgat5, Map3k19, Thsd7b, Gm37278, Pfkfb2, Gm29427, Dyrk3, Srgap2, Fam72a, ENSMUSG00000095841, ENSMUSG00000088779, Gm29629, Cdk18, Cntn2, Nfasc,
Etnk2, Snrpe, Gm37368, Gm28441, Gm38140, Rabif, ENSMUSG00000101955, Syt2, Arl8a, Phlda3, Tnni1, Cacna1s, Ascl5, Kif21b, Gm15850, Gm37552, Gpr25, Zfp281, Platr23, ENSMUSG00000097113, Gm37124, ENSMUSG00000102277, Mir181b-1, Mir181a-1, ENSMUSG00000098206,
Gm37101, Lhx9, ENSMUSG00000099808, Zbtb41, Cdc73, Gm20631, Ivns1abp, ENSMUSG00000100954, Swt1, Trmt1l, Edem3, 2810414N06Rik, Arpc5, Rgl1, Ncf2, Gm46246, Mr1, Gm5532, Cep350, ENSMUSG00000102833, Axdnd1, Gm37648, Ralgps2, ENSMUSG00000101905, ENSMUSG00000049881,
Rasal2, ENSMUSG00000103971, Pappa2, Gm37731, ENSMUSG00000073528, Rabgap1l, Mir199a-2, Dnm3os, Fmo1, Gm37273, Gorab, Mettl18, Firrm, Nme7, Blzf1, Dcaf6, Mpzl1, ENSMUSG00000103242, ENSMUSG00000088618, Styxl2, Ildr2, ENSMUSG00000091393, Fam78b, Gm16701, Tmco1,
Gm15852, Uhmk1, 4930500M09Rik, Olfml2b, Fcgr4, Pcp4l1, Ndufs2, Dedd, Klhdc9, Pex19, Dcaf8, Tagln2, Gm2710, Crp, Apcs, Grem2, Gm36992, Gm38104, Gm15423, Gm37280, ENSMUSG00000101746, Gm38169, Gm36933, Lin9, Tmem63a,
Gm37406, Nvl, Cnih4, Wdr26, Cnih3, ENSMUSG00000102276, ENSMUSG00000089429, Lbr, Trp53bp2, ENSMUSG00000073482, Susd4, ENSMUSG00000094807, Aida, Brox, Mia3, Gm37986, Rab3gap2, Iars2, Gm37785, Eprs1, ENSMUSG00000097261, Lyplal1, Tgfb2, Gm29491, 1700023G09Rik,
Gm19058, Gm55759, Kcnk2, Cenpf, Ptpn14, Gm37422, Vash2, Tatdn3, Nsl1, Lpgat1, Nek2, Gm38037, Slc30a1, 1700034H15Rik, ENSMUSG00000102915, Mir3473c, Traf5, Gm26879, Rcor3, Hsd11b1, Camk1g, Gm38036, Gm16897, Cd46, Ppp1r14c,
Plekhg1, Mthfd1l, Rmnd1, Dcph1, Esr1, Vip, ENSMUSG00000110983, Mtrf1l, Rgs17, Lrp11, Nup43, Gm48728, Samd5, Shprh, Fbxo30, ENSMUSG00000097007, Plagl1, Ltv1, Aig1, Adgrg6, ENSMUSG00000111888, Gm20655, Reps1, Ect2l, Hebp2,
Tnfaip3, Olig3, Ifngr1, Map7, ENSMUSG00000110967, Gm33728, E030030I06Rik, Raet1e, H60b, Tbpl1, LOC139637970, ENSMUSG00000112397, Stx7, Gm36908, Gm47930, L3mbtl3, Rnf146, Gm30698, Hint3, Hddc2, Gm47702, Nkain2, Zup1, Rwdd1, Gm48045,
Hs3st5, Hdac2, Marcks, Gm31378, Lama4, Ccn6, Traf3ip2, Mfsd4b3-ps, Rpf2, ENSMUSG00000038491, Wasf1, Cdc40, Gpr6, Foxo3, Nr2e1, ENSMUSG00000111293, Gm29245, 1700027J07Rik, Atg5, Gm48066, Lin28b, Ascc3, ENSMUSG00000112843, Rfx6, Gopc,
Gm47580, Rps19-ps10, Cep85l, Gm47641, Gm47917, Msl3l2, Tbc1d32, Ccdc138, Septin10, Sowahc, Mcu, ENSMUSG00000071280, ENSMUSG00000091184, Unc5b, Pldi, Sgpl1, Adamts14, Gm48074, Pald1, D830039M14Rik, ENSMUSG00000112710, Gm28447, Ppa1, Sar1a, ENSMUSG00000112581,
Tysnd1, Aifm2, Col13a1, Hkdc1, Supv3l1, 4930507D05Rik, Ddx21, Gm47257, Ddx50, Slc25a16, Dna2, Atoh7, Dnajc12, Ctnna3, Gm31763, Reep3, Cdk1, Gm47211, Ccdc6, ENSMUSG00000052426, Fam13c, Bicc1, Tfam, Cisd1, 1700049L16Rik,
Gnaz, Lrrc75b, Susd2, Gstt3, Gm20441, Chchd10, Zfp280b, Prmt2, Dip2a, Mcm3ap, Ybey, ENSMUSG00000112721, Pcbp3, Pofut2, Gm10941, Slx9, Pttg1ip, Sumo3, Gm49325, Krtap12-20, Krtap10-22, Krtap10-29, Krtap10-27, Krtap10-20, Krtap10-35,
Aire, Pwp2, Trappc10, Rrp1, ENSMUSG00000112623, Cimap1d, Madcam1, Tpgs1, Polrmt, Rnf126, Med16, ENSMUSG00000095023, Arid3a, Wdr18, Tmem259, Abca7, Gpx4, Sbno2, Stk11, Gm15122, Rps15, Uqcr11, Rexo1, Klf16, Abhd17a,
Gm29093, Mob3a, Dot1l, Lsm7, Timm13, Map2k2, Pias4, Dapk3, ENSMUSG00000053603, Pip5k1c, ENSMUSG00000090230, Cactin, Mfsd12, Fzr1, Smim44, Gm47560, Gm38560, ENSMUSG00000088270, 1500009L16Rik, Rfx4, ENSMUSG00000089451, 4930486F22Rik, Igf1, Nup37, Parpbp

Transcription factor: Olig2 (oligodendrocyte transcription factor 2)
